GO term: natural killer cell mediated cytotoxicity directed against tumor cell target
Species: Mus musculus
Database: Gene Ontology annotations
Description: The directed killing of a tumor cell by a natural killer cell through the release of granules containing cytotoxic mediators or through the engagement of death receptors.
Identifier: GO:0002420
Synonyms: NK cell mediated cytotoxicity directed against tumor cell target
Parent terms: is a natural killer cell mediated immune response to tumor cell; is a natural killer cell mediated cytotoxicity
Aspect: biological process
Evidence codes: IMP mutant phenotype

Genes annotated directly (1):
- Nkg7 (natural killer cell group 7 sequence): involved in, IMP PMID:32839608
